COPI-coated vesicle
Gallus gallus, Gene Ontology annotations

A vesicle with a coat formed of the COPI coat complex proteins. COPI-coated vesicles are found associated with Golgi membranes at steady state, are involved in Golgi to endoplasmic reticulum (retrograde) vesicle transport, and possibly also in intra-Golgi transport.

Identifier: GO:0030137
Parent terms: is a Golgi-associated vesicle; is a coated vesicle
Child terms with annotated genes: COPI-coated vesicle membrane (12)
Aspect: cellular component
Evidence codes: IBA biological aspect of ancestor; IEA electronic annotation

Genes annotated directly (1):
- TMED10 (transmembrane p24 trafficking protein 10): is active in, IBA

Genes annotated directly: located in, IEA (5):
- COPA (coatomer protein complex subunit alpha)
- COPB1 (coatomer protein complex subunit beta 1)
- COPG2 (coatomer protein complex subunit gamma 2)
- PACSIN1 (protein kinase C and casein kinase substrate in neurons 1)
- SMN (survival of motor neuron)

Further genes annotated to more specific terms (9):
- KDELR3 (KDEL endoplasmic reticulum protein retention receptor 3)
- TMED3 (transmembrane p24 trafficking protein 3)
- COPZ1 (coatomer protein complex subunit zeta 1)
- COPE (coatomer protein complex subunit epsilon)
- COPG1 (coatomer protein complex subunit gamma 1)
- ARCN1 (archain 1)
- TMEM199 (transmembrane protein 199)
- COPB2 (coatomer protein complex subunit beta 2)
- KDELR2 (KDEL endoplasmic reticulum protein retention receptor 2)
